Organism: Homo sapiens
Source: miEAA, GO Annotations indirect mature

microRNAs (65):
- hsa-miR-125b-2-3p
- hsa-miR-3666
- hsa-miR-4773
- hsa-miR-4493
- hsa-miR-4457
- hsa-miR-3672
- hsa-miR-411-3p
- hsa-miR-454-3p
- hsa-miR-130b-3p
- hsa-miR-539-3p
- hsa-miR-3118
- hsa-miR-664a-5p
- hsa-miR-130a-3p
- hsa-miR-301b-3p
- hsa-miR-379-3p
- hsa-miR-4671-3p
- hsa-miR-4786-5p
- hsa-miR-4803
- hsa-miR-4659b-3p
- hsa-miR-4749-3p
- hsa-miR-548x-5p
- hsa-miR-6770-5p
- hsa-miR-4433a-3p
- hsa-miR-20a-3p
- hsa-miR-1305
- hsa-miR-4768-3p
- hsa-miR-1207-3p
- hsa-miR-4659a-3p
- hsa-miR-134-5p
- hsa-miR-484
- hsa-miR-4778-3p
- hsa-miR-4295
- hsa-miR-877-5p
- hsa-miR-6864-3p
- hsa-miR-513b-5p
- hsa-miR-3164
- hsa-miR-769-5p
- hsa-miR-19a-3p
- hsa-miR-92b-3p
- hsa-miR-624-3p
- hsa-miR-3163
- hsa-miR-548g-5p
- hsa-miR-6771-3p
- hsa-miR-6849-3p
- hsa-miR-548f-5p
- hsa-miR-4311
- hsa-miR-1468-3p
- hsa-miR-92a-3p
- hsa-miR-6080
- hsa-miR-3974
- hsa-miR-301a-3p
- hsa-miR-194-5p
- hsa-miR-6516-3p
- hsa-miR-4794
- hsa-miR-4650-5p
- hsa-miR-132-3p
- hsa-miR-6820-3p
- hsa-miR-32-5p
- hsa-miR-4729
- hsa-miR-548aj-5p
- hsa-miR-212-3p
- hsa-miR-192-5p
- hsa-miR-216a-5p
- hsa-miR-548aw
- hsa-miR-19b-3p

microRNA set: protein K6-linked deubiquitination (GO:0044313)
